# Acute Confusional Migraine

Organism: Homo sapiens
Source: DisGeNET, curated associations
Class: Disease or Syndrome

Associated genes (9):
- CALCA (calcitonin related polypeptide alpha): score 0.30; CTD; 2 papers
- ESR1 (estrogen receptor 1): score 0.30; CTD; 1 papers
- HTR2A (5-hydroxytryptamine receptor 2A): score 0.30; CTD; 1 papers
- LRP1 (LDL receptor related protein 1): score 0.30; CTD; 1 papers
- TGFBR2 (transforming growth factor beta receptor 2): score 0.30; CTD; 1 papers
- FHL5 (four and a half LIM domains 5): score 0.30; CTD; 1 papers
- PRDM16 (PR/SET domain 16): score 0.30; CTD; 1 papers
- TRPM8 (transient receptor potential cation channel subfamily M member 8): score 0.30; CTD; 1 papers
- SUGCT (succinyl-CoA:glutarate-CoA transferase): score 0.30; CTD; 1 papers

UMLS: C0521664
